# GTEx Spleen 20-29 vs 40-49

Organism: Homo sapiens
Source: Enrichr library GTEx Aging Signatures 2021
Set type: genes differentially expressed between older and younger samples
Resource: https://gtexportal.org/

Up-regulated or higher (250):
CHST4, MLNR, CLEC4M, RPL10P12, LINC00906, SMN2, ITGBL1, GLRA3, MT1G, RPL7AP7, RPSAP53, CYP2B6, ZSCAN5C, APOA5, LCE1C, C8A, GPRC5A, APOC3, LMO3, NRK, OSTN-AS1, LOC102724560, AREG, GAPDHP22, GSTA3,
IRS4, DSG1, CYP3A4, OSR2, APCS, ZFP57, EREG, UNC93B6, SDS, LINC00602, SERPINA6, RPL9P17, PDPN, F2RL3, APOA4, RN7SL399P, KRT85, ANXA13, KRTAP5-7, LOC101927727, DNASE2B, RPL7P51, APOA2, ELMOD1, LINC01068,
UGT2B15, COL8A1, IGFBP1, RIMS2, CALCA, PRM2, LOC646674, KRT18P61, RN7SL105P, MMP12, RBP4, IL33R, AHSG, SLC10A6, G6PC1, AMBP, MTOR-AS1, CTAGE6, TYRP1, GGT2P, LINC01992, MT1A, RNF183, PCDHA2, RPL21P20,
PITX2, CCNG1P1, DCD, DNAH5, SAA4, TUBA3E, CPN2, MBL2, SULT2A1, TBX5, XIST, RGS1, AMZ2P2, FMO3, RPL10P9, CYTL1, ADAMTS4, LINC01565, SCGB2A2, C9, LINC02287, KNG1, APOLD1, CSMD1, MMP7,
RPLP0P5, MLIP, PURPL, GGTLC2, EGOT, RLIMP3, SCGB1D2, KRT31, F2, LY6H, RPL12P20, MMP10, LCE2B, RPS7P14, LINC01114, POU2AF2, ADGRL3, MT1JP, F9, RN7SL301P, MAB21L2, LHCGR, IRX2, RPL34P16, CHI3L1,
H3P25, FOXE1, ARL14, PSORS1C1, FOXA2, CRLF1, GPC3, PTGIS, CLUL1, NGEF, VN1R110P, SIX4, RSPO3, ACTG2, MEOX1, RNU5B-1, SLC34A2, SFTPA1, LINC01291, GREM1, ACTL9, ACSM2B, RPSAP61, FOXN3-AS2, PRB3,
GABRA4, GALR1, RPL15P16, LCE1B, AFM, RN7SKP9, LOC101927533, QRSL1P3, RBFOX1, SPP1, PAPPA, SLED1, FGB, EDA2R, COMP, NIFKP3, DSC3, RN7SL395P, FGA, FGF7, LINC02899, MSLN, LINC02154, RPL7P49, KIAA1210,
COLEC12, RPS10P2, LINC01166, SERPINA3, DEFA5, SULT1C2, ROCK1P1, SLC10A2, PLA2G2A, SLITRK3, CNTN5, MROH5, EDIL3, SLC6A15, CHMP1B2P, FOLH1B, SNORA70F, LEP, PLG, LOC100129138, TBC1D22A-AS1, LGI1, ADGRA1, SPIN2P1, SAA2,
RPL10P6, RPL13AP3, OGN, NAP1L4P3, RPL9P3, KLF2P2, APOH, IQUB, GC, PI15, PCDHA12, ALOX15B, NR4A3, ANGPTL3, CYP21A1P, LINC02090, LOC440910, RPS27AP20, NDNF, SEMA3E, IL12B, TBC1D3E, KAT7P1, NLRP2B, CRP,
ANKRD33, PWWP3B, HRG, H2AB1, NEFL, SERPINE1, SFTPB, UGT2B7, POSTN, RPS3AP25, TBX18, NRAP, PTCHD4, FGG, LBP, FLJ16779, MIR663AHG, MUC17, ESRP1, CFHR2, NALCN, LINC00319, LOC644135, FGL1, FMO2

Down-regulated or lower (250):
ABCB5, AGAP12P, AK5, AKR1C7P, AKR1C8, ANGPT1, ARHGEF38, ASIC4, ATOSBP1, BBOX1-AS1, BCORP1, BEST3, BRD9P2, C11orf87, C12orf75-AS1, C18orf63, C22orf31, CALN1, CAV3, CCL11, CCL25, CDH20, CHRM4, CHRND, CLEC4C,
COL10A1, COL6A6, COP1-DT, CPEB2-DT, CSMD3, CTAGE12P, DDIT4L, DDTP1, DDX11L10, DDX20P1, DDX3Y, DHRS2, DLGAP1-AS5, EIF1AY, ELAVL4, ENTPD3, ETS1-AS1, FGF8, FOXD3, FOXP4-AS1, FREM2, FUT5, GDF3, GFRA3, GLYATL1B,
GNG3, GNRH2, GPC5-AS1, GRID1, GSX2, GTF2IRD1P1, H3C12, H4C3, HCP5B, HHATL-AS1, HLA-DQA2, HLA-DQB2, HLA-DRB6, HMGB1P19, HNRNPKP3, HORMAD2-AS1, HSD11B2, HSFX4, HTR4, HYAL4, IFNA2, IFNA6, IGSF10, IL23R, IRX6,
KCNF1, KCNH3, KCNS1, KDM5D, KIF25-AS1, KIR3DL3, KMT5AP2, KRT18P48, KRT23, KRT72, KRT86, KY, LCN8, LEMD1-DT, LINC00619, LINC00668, LINC00885, LINC00908, LINC01191, LINC01876, LINC01890, LINC02075, LINC02251, LINC02268, LINC02313,
LINC02450, LINC02461, LINC02473, LINC02572, LINC02623, LINC02694, LINC02898, LINC02922, LINC02961, LOC100128325, LOC100130550, LOC100132242, LOC100420187, LOC100420864, LOC100422300, LOC100653233, LOC101927310, LOC101927661, LOC101929130, LOC102724843, LOC105370401, LOC105371267, LOC107984893, LOC107985433, LOC389199,
LOC391674, LOC645433, LPAR4, LRRN3, LYPD2, LYZL4, MAGEA11, MIR3681HG, MIR924HG, MOBP, MRGPRX2, MTCO3P5, MTUS1-DT, MYO5BP2, NDP, NDUFB4P11, NECAB2, NELL1, NFE4, NGFR-AS1, NKX6-3, NLRP4, NOG, NPHS2, NPIPB15,
NPY2R-AS1, NRXN3, OLIG1, OMP, OPRK1, OR1F12P, OR2L5, OR2W6P, OR52N2, OR7E102P, OR9G2P, PFN2-AS1, PGM5P3-AS1, PGM5P4-AS1, PI3, PLAAT2, PLPPR4, PPIAP67, PPP3R2, PRKY, PRL, PRSS33, PRSS58, PSME2P4, PTPRD-AS1,
PTPRR, REG1B, REG3G, REL-DT, RFPL3, RGPD3, RGS8, RHBG, RHD, RN7SKP160, RNASE8, RNF133, ROSSALIND, RPE65, RPEP6, RPH3A, RPS15AP36, RPS23P10, RPS2P16, RPS4Y1, RXFP4, SAMD7, SCAT8, SCNN1G, SCTR-AS1,
SEC14L3, SEMG1, SERPINA9, SLC12A1, SLC25A41, SLC5A4, SNORD19B, SNORD34, SORCS3, SPMAP2L, SSUH2, ST6GALNAC5, STX19, SV2B, TAS2R60, TBC1D3P2, TM4SF1-AS1, TMEM105, TMEM18-DT, TMEM229A, TMEM252-DT, TMEM82, TMSB4Y, TNMD, TNNI3,
TPPP3, TRIDDENT, TRPA1, TRPV5, TSHB, TSPEAR, TSPEAR-AS1, TTTY14, UBE2L5, UGT3A2, UMODL1-AS1, UNC5D, USP9Y, UTF1, UTY, VCX3B, VN1R96P, VRTN, VWC2, WDR64, XKR9, ZFP28-DT, ZMAT4, ZNF488, ZNF683
